ZBTB11 (Homo sapiens): relations recorded in curated interaction databases

ZBTB11 interacts with ABT1 (BioGRID) [PMID 33961781]; ADARB1 (BioGRID) [PMID 33961781]; APOBEC3C (BioGRID) [PMID 33961781]; ATP6AP2 (IntAct/BioGRID) [PMID 26496610]; BRD4 (BioGRID) [PMID 30554943]; CBX6 (BioGRID) [PMID 33961781]; CEP135 (IntAct) [PMID 35709258]; CGAS (BioGRID) [PMID 30471916]; COIL (BioGRID) [PMID 34079125]; DAXX (BioGRID) [PMID 33961781]; DSCR4 (IntAct) [PMID 35914814]; DYRK1A (IntAct) [PMID 35914814]; E4F1 (IntAct/BioGRID) [PMID 28514442, 33961781]; ESR1 (IntAct/BioGRID) [PMID 31527615]; ESR2 (BioGRID) [PMID 29509190]; FZR1 (BioGRID) [PMID 33306668]; GLI4 (BioGRID) [PMID 33961781]; H1-1 (BioGRID) [PMID 33961781]; H1-4 (BioGRID) [PMID 33961781]; H1-7 (BioGRID) [PMID 33961781]; H2AB2 (BioGRID) [PMID 33961781]; H2AB3 (BioGRID) [PMID 33961781]; H2AC11 (BioGRID) [PMID 33961781]; H2AC13 (BioGRID) [PMID 33961781]; H2AC15 (BioGRID) [PMID 33961781].
ZBTB11 interacts with H2AC16 (BioGRID) [PMID 33961781]; H2AC17 (BioGRID) [PMID 33961781]; H2AX (BioGRID) [PMID 33961781]; H3-3A (BioGRID) [PMID 36089195]; H3-3B (BioGRID) [PMID 36089195]; HDAC1 (BioGRID) [PMID 34709266]; HNF4A (BIND) [PMID 14988562]; IL17B (BioGRID) [PMID 33961781]; KRR1 (BioGRID) [PMID 33961781]; LARP7 (BioGRID) [PMID 33961781]; LIN28A (BioGRID) [PMID 24778252, 33961781]; LIN28B (BioGRID) [PMID 33961781]; MAGEB2 (BioGRID) [PMID 33961781]; MOV10 (BioGRID) [PMID 22658674]; MYC (BioGRID) [PMID 36424410]; NEIL1 (BioGRID) [PMID 33961781]; NIFK (BioGRID) [PMID 26186194]; NPM1 (BioGRID) [PMID 33961781]; NUP43 (BioGRID) [PMID 37689310]; NXF1 (BioGRID) [PMID 22658674]; OASL (BioGRID) [PMID 33961781]; PABPC1 (IntAct) [PMID 26496610]; PHF21A (BioGRID) [PMID 34709266]; PLEKHA4 (BioGRID) [PMID 31091453]; POLR1E (BioGRID) [PMID 34079125].
ZBTB11 interacts with POLR1G (BioGRID) [PMID 34079125]; PPAN (BioGRID) [PMID 33961781]; PPP1CA (IntAct/BioGRID) [PMID 22321011]; PRKRA (BioGRID) [PMID 33961781]; PRR11 (BioGRID) [PMID 26186194, 33961781]; PURG (BioGRID) [PMID 33961781]; RARA (BioGRID) [PMID 33961781]; RBM19 (BioGRID) [PMID 33961781]; RBM4B (BioGRID) [PMID 33961781]; RCOR1 (BioGRID) [PMID 34709266]; RNF113A (BioGRID) [PMID 35819319]; RNF123 (BioGRID) [PMID 29676528]; RNF151 (BioGRID) [PMID 33961781]; RPF1 (IntAct/BioGRID) [PMID 28514442, 33961781]; RPL10 (BioGRID) [PMID 33961781]; RPL11 (BioGRID) [PMID 33961781]; RPL13 (BioGRID) [PMID 33961781]; RPL13A (BioGRID) [PMID 33961781]; RPL17 (BioGRID) [PMID 33961781]; RPL19 (BioGRID) [PMID 33961781]; RPL26 (BioGRID) [PMID 33961781]; RPL3 (BioGRID) [PMID 33961781]; RPL30 (BioGRID) [PMID 33961781]; RPL31 (BioGRID) [PMID 33961781]; RPL35 (BioGRID) [PMID 33961781].
ZBTB11 interacts with RPL4 (BioGRID) [PMID 33961781]; RPL6 (IntAct/BioGRID) [PMID 26186194, 28514442]; RPL7 (IntAct/BioGRID) [PMID 28514442, 33961781]; RPL8 (BioGRID) [PMID 33961781]; RPLP0 (BioGRID) [PMID 33961781]; RPS10 (BioGRID) [PMID 33961781]; RPS16 (BioGRID) [PMID 33961781]; RPS19 (BioGRID) [PMID 33961781]; RPS2 (BioGRID) [PMID 33961781]; RPS3 (BioGRID) [PMID 33961781]; RPS6 (BioGRID) [PMID 33961781]; RPS9 (BioGRID) [PMID 33961781]; RPSA (BioGRID) [PMID 26186194, 33961781]; RPSA2 (BioGRID) [PMID 33961781]; RRP1B (IntAct) [PMID 20926688]; RSL1D1 (BioGRID) [PMID 33961781]; SIRT6 (BioGRID) [PMID 34244565]; SIRT7 (BioGRID) [PMID 22586326]; SMAD7 (BIND/IntAct/BioGRID/HPRD) [PMID 15231748]; SNRNP40 (BioGRID) [PMID 37689310]; SRSF1 (BioGRID) [PMID 33961781]; SRSF4 (BioGRID) [PMID 33961781]; SRSF5 (BioGRID) [PMID 33961781]; SRSF6 (BioGRID) [PMID 33961781]; TRIM33 (BioGRID) [PMID 36261009].
ZBTB11 interacts with YBX2 (BioGRID) [PMID 33961781]; ZBTB47 (BioGRID) [PMID 33961781]; ZCCHC10 (BioGRID) [PMID 33961781]; ZCRB1 (IntAct/BioGRID) [PMID 28514442, 33961781]; ZNF324B (IntAct/BioGRID) [PMID 28514442, 33961781]; ZNF330 (BioGRID) [PMID 34079125]; ZNF346 (BioGRID) [PMID 33961781]; ZNF574 (BioGRID) [PMID 33961781]; ZNF668 (BioGRID) [PMID 33961781].